Phenotype: ionic stress resistance: absent (sodium chloride)
Species: Candida albicans SC5314
Database: Candida Genome Database phenotype annotations
Parent terms: is a ionic stress resistance: absent

Genes whose perturbation gives this phenotype (1):
- ARP2 (actin-related protein 2): null, homozygous diploid, classical genetics PMID:20141603
